Set: lymphedema
Species: Homo sapiens
Database: Harmonizome dataset DISEASES Text-mining Gene-Disease Association Evidence Scores
Set type: disease
Association: gene-disease associations from automated text-mining of biomedical literature
Measurement: association by text-mining

Genes (187):
FOXC2, VEGFC, FLT4, SOX18, CCBE1, PROX1, LYVE1, PALS1, GJC2, PDPN, CPXM1, GATA2, ITGA9, PTPN14, MFF, PINX1, EMILIN1, HMGA2, FOXP2, ALB, NRP2, GLMN, KIF11, IKBKG, SNRK,
SRCIN1, ZCCHC14, SHOX, PTX3, SCRT1, CHMP1A, ARAP3, VEGFB, CALCRL, LCP2, HBA2, HBA1, SCN10A, EPN1, RAMP2, AGGF1, PEPD, RASA1, TRPC4AP, FOXC1, NF1, VEGFA, F8, NVL, VEGFD,
ADGRL3, PDHX, RPE, CD4, CYP2A6, CLEC1B, SOX17, FLT1, GJA4, SNRPD1, NIPBL, WAC, FAT4, PMF1, EDARADD, PDCD10, TIE1, FOXL1, CUL5, TLR2, EFNB2, MMP8, PTPRB, MAML1, PLXNA1,
CD34, TNFRSF1B, ABCC9, SRY, SH2D5, MTOR, GJA1, DIO3, SP9, IGLV9-49, UBTF, SP6, HAL, NCF2, PLA2G2D, GABRA1, GNB1L, SEMA3A, SCYL1, PGF, PTPN11, METTL13, LAX1, SAMD11, KRIT1,
PER3, RELN, KDR, INSC, UST, CHIT1, PARVA, NT5E, ADM, LRP8, NRP1, NFKB2, CCL21, IL4, TSC2, GJC1, NR2F2, INPPL1, ACTA2, PDXK, GRAP2, VCAM1, SPAM1, IL2, RORC,
HLA-DQA1, HLA-DQA2, SMAD5, CDH5, NBL1, ACRV1, YME1L1, GPT, CYS1, ACVR1, ANGPT2, ACOT13, FUT3, IGLL5, LRP5, HLA-DQB1, BMP2K, KITLG, HEY2, NAGA, PMM2, MID2, FGF2, KCNJ8, ADGRV1,
OR10A4, ABCG8, CXCL8, HLA-DQB3, FOXO3, CANX, PDSS1, FGFR4, CD27, FEN1, NOD1, UBE2K, MLLT1, MRAP, TNFRSF18, NFIC, NFIX, TLR1, RNASE2, ANGPT1, IL7, ENO1, CYBA, EPX, EDN1,
ATP7A, IL10, DLL1, RNASE3, IFNG, SELL, COL1A2, MAPK14, NOD2, TSHR, MAPK3, TLR9
